# NAD(P)HX dehydratase deficiency

Organism: Homo sapiens
Source: GenCC gene-disease validity submissions

Genes (1):
- NAXD (NAD(P)HX dehydratase): moderate (autosomal dominant, Ambry Genetics); definitive (autosomal recessive, Baylor College of Medicine Research Center) PMID:30576410 PMID:31755961; strong (autosomal recessive, PanelApp Australia) PMID:30576410 PMID:31755961; strong (autosomal recessive, G2P) PMID:30576410; 1 more

Identifier: MONDO:0034121
